# relapsing-remitting multiple sclerosis

Organism: Caenorhabditis elegans
Source: Alliance of Genome Resources disease annotations
Evidence codes: IEA electronic annotation

A multiple sclerosis that is characterized by relapse (attacks of symptom flare-ups) followed by remission (periods of recovery). Symptoms may vary from mild to severe, and relapses and remissions may last for days or months. More than 80 percent of people who have MS begin with relapsing-remitting cycles.

Associated genes (30):
- cri-2 (Putative metalloproteinase inhibitor tag-225): marker via orthology, IEA based on TIMP1 (Hsa)
- K03B8.6 (uncharacterized protein): marker via orthology, IEA based on MMP9 (Hsa)
- chil-15 (GH18 domain-containing protein): marker via orthology, IEA based on CHI3L1 (Hsa)
- srp-8 (Serpin domain-containing protein): marker via orthology, IEA based on SERPINE1 (Hsa)
- cht-1 (putative endochitinase): marker via orthology, IEA based on CHI3L1 (Hsa), CHIA (Hsa), CHIT1 (Hsa)
- srp-2 (Serpin domain-containing protein): marker via orthology, IEA based on SERPINE1 (Hsa)
- adt-1 (A disintegrin and metalloproteinase with thrombospondin motifs adt-1;Peptidase M12B domain-containing protein): implicated via orthology, IEA based on ADAMTS14 (Hsa)
- klc-1 (Kinesin light chain): implicated via orthology, IEA based on KLC1 (Hsa)
- zmp-3 (Matrix metalloproteinase-C): marker via orthology, IEA based on MMP19 (Hsa)
- hsp-1 (Heat shock protein hsp-1): marker via orthology, IEA based on HSPA8 (Hsa)
- chil-11 (GH18 domain-containing protein): marker via orthology, IEA based on CHI3L1 (Hsa)
- scav-4 (SCAVenger receptor (CD36 family) related): marker via orthology, IEA based on CD36 (Hsa)
- scav-5 (SCAVenger receptor (CD36 family) related): marker via orthology, IEA based on CD36 (Hsa)
- scav-3 (Sensory neuron membrane protein 2): marker via orthology, IEA based on CD36 (Hsa)
- klc-2 (Kinesin light chain): implicated via orthology, IEA based on KLC1 (Hsa)
- scav-1 (SCAVenger receptor (CD36 family) related): marker via orthology, IEA based on CD36 (Hsa)
- scav-2 (SCAVenger receptor (CD36 family) related): marker via orthology, IEA based on CD36 (Hsa)
- chil-8 (GH18 domain-containing protein): marker via orthology, IEA based on CHI3L1 (Hsa)
- chil-17 (GH18 domain-containing protein): marker via orthology, IEA based on CHI3L1 (Hsa)
- scav-6 (SCAVenger receptor (CD36 family) related): marker via orthology, IEA based on CD36 (Hsa)
- C48E7.6 (Chondroitin sulfate proteoglycan 4): implicated via orthology, IEA based on CSPG4 (Hsa)
- pgrn-1 (Granulins domain-containing protein): marker via orthology, IEA based on GRN (Hsa)
- chil-23 (GH18 domain-containing protein): marker via orthology, IEA based on CHI3L1 (Hsa)
- chil-2 (GH18 domain-containing protein): marker via orthology, IEA based on CHI3L1 (Hsa)
- C32B5.7 (Peptidase C1A papain C-terminal domain-containing protein): marker via orthology, IEA based on CTSS (Hsa)
- chil-13 (GH18 domain-containing protein): marker via orthology, IEA based on CHI3L1 (Hsa)
- zmp-5 (Peptidase metallopeptidase domain-containing protein): marker via orthology, IEA based on MMP19 (Hsa)
- F35A5.1 (Titin-like): marker via orthology, IEA based on NEFH (Hsa)
- chil-24 (GH18 domain-containing protein): marker via orthology, IEA based on CHI3L1 (Hsa)
- chil-18 (GH18 domain-containing protein): marker via orthology, IEA based on CHI3L1 (Hsa)

Identifier: DOID:2378
Synonyms: Acute Relapsing Multiple Sclerosis; Relapsing-remitting MS; RRMS
Parent terms: is a multiple sclerosis
